Disease: autosomal recessive nonsyndromic deafness 36
Species: Drosophila melanogaster
Database: Alliance of Genome Resources disease annotations
Description: An autosomal recessive nonsyndromic deafness that is characterized by prelingual onset and has material basis in mutation in the ESPN gene on chromosome 1p36.
Identifier: DOID:0110494
Synonyms: autosomal recessive deafness 36; autosomal recessive deafness 36, with or without vestibular involvement; autosomal recessive deafness 36, without vestibular involvement; AUTOSOMAL RECESSIVE NONSYNDROMIC HEARING LOSS 36; DFNB36
Parent terms: is a autosomal recessive nonsyndromic deafness

Associated genes (1):
- f (forked): implicated, CEA (f<1>) PMID:19102128
